Dorso-ventral axis formation
Drosophila melanogaster, FlyEnrichr library KEGG 2019

Set type: genes taking part in a curated pathway

Genes (28):
- AGO3 (Argonaute 3)
- aop (anterior open)
- aos (argos)
- aub (aubergine)
- br (broad)
- brn (brainiac)
- bru1 (bruno 1)
- capu (cappuccino)
- Cf2 (Chorion factor 2)
- drk (downstream of receptor kinase)
- Dsor1 (Downstream of raf1)
- Egfr (Epidermal growth factor receptor)
- egh (egghead)
- enc (encore)
- fs(1)K10 (female sterile (1) K10)
- grk (gurken)
- N (Notch)
- orb (oo18 RNA-binding protein)
- orb2 (orb2)
- piwi (P-element induced wimpy testis)
- pnt (pointed)
- Raf (Raf oncogene)
- Ras85D (Ras oncogene at 85D)
- rho (rhomboid)
- rl (rolled)
- Sos (Son of sevenless)
- spir (spire)
- sqd (squid)
